Organism: Homo sapiens
Source: ChEA3 tissue library, circulatory
Content: genes co-expressed with the factor in samples of this tissue

Co-expressed genes (300):
INO80D, PAPOLG, CRLF3, GPATCH2L, ZNF675, ATAD2B, SFT2D2, RFX3, XRN1, EYS, CCNT2, MTO1, BRWD3, RAPGEF6, GCSAML, ZNF518A, USP15, GLB1L3, ARHGAP15, PTBP2, ZNF451, TMEM236, ZNF292, PGBD2, ARID2,
BAZ2B, CTD-2554C21.2, ZNF793, SLFN12L, GALR1, VCPIP1, LNPEP, AGO3, ZNF264, SPN, VPS13C, C12orf76, RP11-33B1.1, RP11-646I6.3, FAM221A, ODF2L, ZNF37BP, DGKH, SPATA6L, ZNF43, DELEC1, ZNF562, CCDC7, HAPSTR1, ZBTB25,
RP11-153M7.3, KLRD1, PDE6A, HELB, SGK3, WHAMMP3, BRWD1, PHIP, GADL1, C4orf36, ZNF519, MED13, POU2F1, JMJD1C, ZNF347, POC1B, SLC27A5, CATSPER2, ZNF431, SPOPL, ACBD7, HYCC2, ACSM2B, ZNF483, PCDHA4,
ZNF440, TRAPPC3L, RPS6KA5, SMAD2, TUT4, ZNF546, ANKRD36BP2, TAOK1, DOCK8, DLEU1, C2orf92, NPAT, NIBAN3, ZFP14, NCKAP1L, ANKRD36, SMG1P1, AL023806.1, HELZ, N4BP2L2, KMT2C, REL, ZNF791, ZNF445, KAT6A,
FOXN2, ZNF200, SMCHD1, RASEF, CFAP54, C5AR2, RP11-453N18.1, TMC2, TNRC6B, ZNF765, TEX35, ZNF283, OLA1P3, RALGAPA1, N4BP2, CCDC125, ARMC8, IYD, CTD-2311M21.2, UBN2, ITK, ZNF611, SLC14A2, PTAR1, AKR1B15,
CCDC30, DNAJB14, ZNF506, BRAF, AC073333.1, KIAA2012, POU5F2, ZFYVE16, SERPINA10, HTN1, MGAT4C, ZNF850, ZBTB37, CDKL5, PRDM7, NSD3, GOLGA2P5, ASPA, ZNF383, RP11-1023L17.1, RICTOR, ZNF891, RP11-455G16.1, PHC3, RSBN1,
SIDT1, POLR1HASP, HLA-DQA1, LHFPL5, ZNF107, ABCA5, NRDE2, USF3, ZNF141, ATF7IP, ZNF774, SYNE2, KIAA0825, XRCC2, ZBTB10, DENND6A, ZNF382, BLOC1S6, ANKRD36B, PLG, ATRX, MMS22L, ZBTB44, CYB5R4, ZNF101,
KDM7A, DDHD1, ZNF708, MTRFR, RP11-386I23.1, ANGEL2, NXNL2, INTS6, KANSL1, BDP1, ZNF430, KIR3DX1, AP4S1, TPH2, CFLAR, KANSL1L, ATXN7, B4GALNT2, RPAP2, ARIH1, ZNF90P1, SETD2, CHD1, OXNAD1, FAM47E,
ZNF33A, DICER1, AP002962.1, ZNF555, LRIG2, SLC35A3, RDH16, ACSBG1, ZNF670-ZNF695, ERVW-1, CHRM5, ZNF800, ZNF254, FAM227A, TYW5, PATL2, ZNF788P, SLC60A2, MRPS17P1, MORC3, TIGD1, ACSM2A, SHPRH, SAG, ZNF224,
PUS7L, SACK1F, NWD1, STK33, RGPD5, SCLT1, EFCAB13, AP3B2, PRDM14, ZNF652, PRRG4, DCP2, TET2, ANKRD36C, CFAP92, RP5-1000K24.2, SMG1, EFCAB5, UNC80, AC009060.1, NOPCHAP1, CTDSPL2, MCF2L2, FAM241A, ZNF37A,
ZNF8, AC007790.4, GABPB2, SOS2, BBIP1, LINC02898, HOOK3, ZNF587, ZDHHC15, TMEM161B, SLC71A3P, ZMYM2, RP11-226E21.4, CNOT6L, NPAP1, STARD9, SNX29P2, CTD-2206N4.4, CPN2, RIF1, SCAI, RNF125, TRIM52, CEP85L, RP11-307A17.2,
PFN1P2, SIGLEC10, IKZF3, FRYL, FGF13, EPPIN, RP11-308D16.2, MED28, KCNV1, ZNF776, ZBTB20, TRIM33, NFAT5, CCDC200, HMBOX1, ADCY2, KPNA5, MSL2, ZNF714, ZNF529, CYP46A1, TPRXL, PGM5P2, C4BPB, LRCH3

Transcription factor: LCOR (ligand dependent nuclear receptor corepressor)
